Endocardial Fibroelastosis
Homo sapiens, Harmonizome dataset DisGeNET Gene-Disease Associations

An endocardium disease that is characterized by a thickening of the inmost lining of the heart chambers due to an increase in the amount of supporting connective tissue and elastic fibers. (Human Disease Ontology, DOID_12929)

Link: https://www.disgenet.org/browser/0/1/0/C0014117
Set type: disease
Association: gene-disease associations curated from genetic association studies
Measurement: genetic association by data aggregation from genome-wide association and other genetic association studies

Genes (11):
- ACTN2 (actinin alpha 2)
- BMP7 (bone morphogenetic protein 7)
- CSRP3 (cysteine and glycine rich protein 3)
- ELN (elastin)
- GJA5 (gap junction protein alpha 5)
- IDUA (alpha-L-iduronidase)
- MYH7 (myosin heavy chain 7)
- NEBL (nebulette)
- SLC22A5 (solute carrier family 22 member 5)
- SSB (small RNA binding exonuclease protection factor La)
- TAFAZZIN (tafazzin, phospholipid-lysophospholipid transacylase)
